# TETRAIDOFLUORESCEIN

Organism: Homo sapiens
Source: DGIdb

Targets (9):
- VDR (vitamin D receptor): DTC
- POLK (DNA polymerase kappa): DTC
- APEX1 (apurinic/apyrimidinic endodeoxyribonuclease 1): DTC
- THRB (thyroid hormone receptor beta): DTC
- RECQL (RecQ like helicase): DTC
- KAT2A (lysine acetyltransferase 2A): DTC
- FEN1 (flap structure-specific endonuclease 1): DTC
- BLM (BLM RecQ like helicase): DTC
- POLI (DNA polymerase iota): DTC
